ribosome assembly
Schizosaccharomyces pombe, Gene Ontology annotations

The aggregation, arrangement and bonding together of the mature ribosome and of its subunits.

Identifier: GO:0042255
Parent terms: is a membraneless organelle assembly; part of ribosome biogenesis
Child terms with annotated genes: ribosomal large subunit assembly (53); ribosomal small subunit assembly (12); cytosolic ribosome assembly (22); mitochondrial ribosome assembly (10)
Aspect: biological process
Evidence codes: IEA electronic annotation; ISS sequence or structural similarity

Genes annotated directly (2):
- bms1 (GTP-binding protein Bms1): involved in, ISS
- nip7 (RNA-binding and ribosome biogenesis protein): involved in, IEA

Further genes annotated to more specific terms (67):
acl4, tif6, rlp24, sqt1, rps002, spb1, SPOM_SPCC1827.05C, mrm202, mdn1, nop52, mak16, rpl2501, has1, ytm1, SPOM_SPBC15D4.11C, mrt4, rlp7, erb1, rrp7, rps2802, brx1, fap7, SPOM_SPAC8F11.04, rps1401, nop16,
hpm1, grn1, rpl1201, SPOM_SPAC1B9.03C, dhm1, rrb1, rpf2, ppp1, rrg9, rrp16, mtg1, esf2, trm402, mrm1, nsa2, mrd1, SPOM_SPBC17A3.06, rix7, SPOM_SPCC63.06, rps1402, rsa3, rpf1, trm401, gep3, mrm2,
rpl502, llp1, nog1, mtg2, ria1, sdo1, rpl1202, SPOM_SPAC3F10.16C, rps001, rps2801, rpl2502, rsa4, pwp2, tif5, rsa1, mam33, rpl501
